GO term: glucose metabolic process
Species: Mus musculus
Database: Gene Ontology annotations
Description: The chemical reactions and pathways involving glucose, the aldohexose gluco-hexose. D-glucose is dextrorotatory and is sometimes known as dextrose; it is an important source of energy for living organisms and is found free as well as combined in homo- and hetero-oligosaccharides and polysaccharides.
Identifier: GO:0006006
Synonyms: cellular glucose metabolic process; glucose metabolism
Parent terms: is a hexose metabolic process
Child terms with annotated genes: glucose catabolic process (29); gluconeogenesis (51)
Aspect: biological process
Evidence codes: IBA biological aspect of ancestor; IC inferred by curator; IDA direct assay; IEA electronic annotation; IGI genetic interaction; IMP mutant phenotype; ISO sequence orthology; ISS sequence or structural similarity; TAS traceable author statement

Genes annotated directly (55):
- Adipoq (adiponectin, C1Q and collagen domain containing): acts upstream of or within, IDA PMID:11479628; IMP PMID:12032136; IDA PMID:12068289; IMP PMID:12068289; 1 more
- Adpgk (ADP-dependent glucokinase): acts upstream of or within, IDA PMID:26555263; ISO PMID:26555263 | involved in, IBA; IEA
- Akt1 (Akt serine/threonine kinase 1): acts upstream of or within, IMP PMID:19897600
- Akt2 (Akt serine/threonine kinase 2): acts upstream of or within, IMP PMID:17202487
- Apod (apolipoprotein D): involved in, ISS; IEA; ISO
- Bola3 (bolA family member 3): acts upstream of or within, IMP PMID:32313871
- Brat1 (BRCA1-associated ATM activator 1): involved in, ISS; IEA; ISO
- Cartpt (CART prepropeptide): involved in, ISO; IEA
- Cd101 (CD101 antigen): acts upstream of or within, IMP PMID:31199784
- Cpt1a (carnitine palmitoyltransferase 1a, liver): involved in, ISO; IEA
- Dcxr (dicarbonyl L-xylulose reductase): involved in, IDA PMID:11882650; IBA; ISO; IEA
- Errfi1 (ERBB receptor feedback inhibitor 1): acts upstream of or within, IMP PMID:25486251; IMP PMID:28053990
- Fabp1 (fatty acid binding protein 1, liver): acts upstream of or within, IMP PMID:30910689
- Fabp5 (fatty acid binding protein 5, epidermal): acts upstream of or within, IMP PMID:12540600
- Fam3a (FAM3 metabolism regulating signaling molecule A): acts upstream of or within, IMP PMID:31944392
- Fbn1 (fibrillin 1): involved in, IBA; ISO
- G6pd2 (glucose-6-phosphate dehydrogenase 2): involved in, IEA; IBA
- G6pdx (glucose-6-phosphate dehydrogenase X-linked): involved in, IEA; IBA
- Galm (galactose mutarotase): involved in, IBA; IEA; ISO
- Ganc (glucosidase, alpha; neutral C): acts upstream of or within, IC PMID:1914521
- Gck (glucokinase): acts upstream of or within, IDA PMID:141272; IDA PMID:3931624; IMP PMID:7556622; IMP PMID:7665557; 1 more | involved in, IBA; ISO
- Gdf2 (growth differentiation factor 2): involved in, TAS PMID:20406889
- Gdpgp1 (GDP-D-glucose phosphorylase 1): involved in, ISS; IBA; IEA; ISO
- H6pd (hexose-6-phosphate dehydrogenase (glucose 1-dehydrogenase)): involved in, IEA; IBA
- Hk2 (hexokinase 2): acts upstream of or within, IMP PMID:10428828 | involved in, IBA
- Inppl1 (inositol polyphosphate phosphatase-like 1): acts upstream of or within, IMP PMID:11343120
- Ins2 (insulin II): acts upstream of or within, IMP PMID:11854325
- Kbtbd2 (kelch repeat and BTB (POZ) domain containing 2): acts upstream of or within positive effect, IMP PMID:27708159
- Kcnj11 (potassium inwardly rectifying channel, subfamily J, member 11): involved in, IEA; ISO
- Kcnq1 (potassium voltage-gated channel, subfamily Q, member 1): involved in, IMP PMID:19369585
- Lep (leptin): acts upstream of or within, IMP PMID:12540600
- Lipa (lipase A, lysosomal acid type): acts upstream of or within, IMP PMID:30639734
- Mapk14 (mitogen-activated protein kinase 14): acts upstream of or within, IMP PMID:12802337
- Mir423 (microRNA 423): acts upstream of or within, IDA PMID:28411267
- Npy1r (neuropeptide Y receptor Y1): acts upstream of or within, IMP PMID:9861026
- Oma1 (OMA1 zinc metallopeptidase): involved in, IMP PMID:22433842
- Onecut1 (one cut domain, family member 1): acts upstream of or within, IMP PMID:10825208 | involved in, ISO
- Pck1 (phosphoenolpyruvate carboxykinase 1, cytosolic): involved in, ISO; IEA
- Pdx1 (pancreatic and duodenal homeobox 1): acts upstream of or within, IDA PMID:12904469
- Pgm1 (phosphoglucomutase 1): acts upstream of or within, IDA PMID:4646763; IDA PMID:5392465 | involved in, ISO; IEA
- Pgm2 (phosphoglucomutase 2): acts upstream of or within, IDA PMID:4646763; IDA PMID:5392465
- Pik3ca (phosphatidylinositol-4,5-bisphosphate 3-kinase catalytic subunit alpha): acts upstream of or within, IMP PMID:16625210
- Ppara (peroxisome proliferator activated receptor alpha): acts upstream of or within, TAS PMID:10377439
- Prkaa1 (protein kinase, AMP-activated, alpha 1 catalytic subunit): acts upstream of or within, IMP PMID:12802337
- Serp1 (stress-associated endoplasmic reticulum protein 1): acts upstream of or within, IMP PMID:16415102
- Slc2a8 (solute carrier family 2, (facilitated glucose transporter), member 8): acts upstream of or within, TAS PMID:11689004
- Snord32a (small nucleolar RNA, C/D box 32A): acts upstream of or within, IGI with Snord35a, Snord33, Snord34 PMID:27820699
- Snord33 (small nucleolar RNA, C/D box 33): acts upstream of or within, IGI with Snord35a, Snord32a, Snord34 PMID:27820699
- Snord34 (small nucleolar RNA, C/D box 34): acts upstream of or within, IGI with Snord35a, Snord33, Snord32a PMID:27820699
- Snord35a (small nucleolar RNA, C/D box 35A): acts upstream of or within, IGI with Snord33, Snord32a, Snord34 PMID:27820699
- Tcf7l2 (transcription factor 7 like 2, T cell specific, HMG box): acts upstream of or within, IMP PMID:23260145
- Tfap2b (transcription factor AP-2 beta): involved in, ISS; IEA; ISO
- Tnf (tumor necrosis factor): acts upstream of or within, IDA PMID:12068289
- Tpi1 (triosephosphate isomerase 1): acts upstream of or within, IDA PMID:2693209
- Wdtc1 (WD and tetratricopeptide repeats 1): acts upstream of or within, IMP PMID:17767906

Genes annotated directly: involved in, IBA (5):
- Hk3 (hexokinase 3)
- Hk1 (hexokinase 1)
- Fbn2 (fibrillin 2)
- Cbr2 (carbonyl reductase 2)
- Hkdc1 (hexokinase domain containing 1)

Genes annotated directly: involved in, ISO (10):
- Hectd4 (HECT domain E3 ubiquitin protein ligase 4)
- Myc (Myc proto-oncogene, bHLH transcription factor)
- Nisch (nischarin)
- Oas1a (2'-5' oligoadenylate synthetase 1A)
- Oas1c (2'-5' oligoadenylate synthetase 1C)
- Oas1d (2'-5' oligoadenylate synthetase 1D)
- Oas1e (2'-5' oligoadenylate synthetase 1E)
- Oas1f (2'-5' oligoadenylate synthetase 1F)
- Oas1h (2'-5' oligoadenylate synthetase 1H)
- Pik3r1 (phosphoinositide-3-kinase regulatory subunit 1)

Genes annotated directly: involved in, IEA (8):
Gapdh, Gapdhrt, Gapdhrt2, Gapdhs, Pgam1, Pgam2, Pkm, Usf1

Shown not to apply (1):
- Angptl8 (angiopoietin-like 8): involved in, IMP PMID:24043787

Further genes annotated to more specific terms (56):
Pfkfb2 Ppargc1a Ca5a Per2 Aldoc G6pc1 Eno2 Gm10768 Gpi1 Mdh2 Fbp2 Pfkfb4 Mdh1 Yap1 Gpd1 Got1 Rbp4 Pfkm Cry1 Slc25a11 Pgk1 Fbp1 Lrp5 Slc25a10 Gpt2
Sds Foxk2 Sirt1 Bad Atf3 Aldoa Pck2 Aldob Eno1 Foxk1 Eno3 Slc25a13 Atf4 Crtc2 Pfkp Foxo1 Ep300 G6pc2 Gpd2 Pcx Kat2a Pgk2 G6pc3 Bcl2l13 Pfkfb1
Slc37a4 Gpr87 Sirt6 Slc39a14 Pfkl Adcy10
